dilated cardiomyopathy 1U
Rattus norvegicus, Alliance of Genome Resources disease annotations

A dilated cardiomyopathy that has material basis in mutation in the PSEN1 gene on chromosome 14q24.3.

Identifier: DOID:0110455
Synonyms: CMD1U
Parent terms: is a autosomal dominant disease; is a dilated cardiomyopathy
Evidence codes: IEA electronic annotation

Associated genes (1):
- Psen1 (presenilin 1): implicated via orthology, IEA based on PSEN1 (Hsa)
